molsidomine
Homo sapiens, DSigDB

Evidence: PubChem bioassay activity

Targets (1):
- ESR1 (estrogen receptor 1): IC50 24.6739 uM
